Compounds and their targets, Probes & Drugs
Organism: Homo sapiens

PD216507: MAPK3 (cellular pActivity 7.03)
CC-90003: MAPK3 (inhibitor; biochemical pActivity 7.96); MAPK1 (inhibitor; biochemical pActivity 7.66)
JWG-071: MAPK7 (biochemical pActivity 7.06)
PPM-4: MAPK7 (biochemical pActivity 7.17; cellular pActivity 7.3)
MEK inhibitor: MAPK7 (cellular pActivity 6.09)
INY-05-128: MAPK7 (cellular pActivity 6.55)
INY-05-091: MAPK7 (cellular pActivity 6.78)
PPM-5: MAPK7 (cellular pActivity 7.26)
PPM-3: MAPK7 (degrader; biochemical pActivity 7.21; cellular pActivity 7.64)
INY-06-061: MAPK7 (degrader; biochemical pActivity 7.92; cellular pActivity 7.8)
BIX-02188: MAPK7 (inhibitor; biochemical pActivity 6.09); MAP2K5 (inhibitor; biochemical pActivity 8.37)
BAY-885: MAPK7 (inhibitor; biochemical pActivity 7.46; cellular pActivity 6.94); SIGMAR1 (biochemical pActivity 5.6); SLC2A1 (biochemical pActivity 7.46)
PMID25991433-Compound-N1: MAPK8 (biochemical pActivity 4.58)
WAY-346658: MAPK8 (biochemical pActivity 4.73)
TRICIN: MAPK8 (biochemical pActivity 4.75); MAOA (biochemical pActivity 6.6); AKR1B1 (biochemical pActivity 5.69)
PD119428: MAPK8 (biochemical pActivity 4.81); MAPK9 (biochemical pActivity 5.2); MAPK10 (biochemical pActivity 5.02)
BI-98H5: MAPK8 (biochemical pActivity 4.9)
WAY-388472: MAPK8 (biochemical pActivity 4.92)
PD218198: MAPK8 (biochemical pActivity 5.03)
TPKI-98: MAPK8 (biochemical pActivity 5.06)
PD217377: MAPK8 (biochemical pActivity 5.12)
Benzoylamino-2-carboxamido-3-thiophen: MAPK8 (biochemical pActivity 5.23)
PD217190: MAPK8 (biochemical pActivity 5.24)
BI-98C12: MAPK8 (biochemical pActivity 5.27)
PD217196: MAPK8 (biochemical pActivity 5.5)
PMID25991433-Compound-N2: MAPK8 (biochemical pActivity 5.57)
PD241229: MAPK8 (biochemical pActivity 5.57)
PD179690: MAPK8 (biochemical pActivity 5.58)
PD179771: MAPK8 (biochemical pActivity 5.64)
PMID25991433-Compound-N3: MAPK8 (biochemical pActivity 5.7); MAPK9 (biochemical pActivity 6.19); JUN (cellular pActivity 5.12)
PD179722: MAPK8 (biochemical pActivity 5.72; cellular pActivity 4.65)
JNK-IN-11: MAPK8 (biochemical pActivity 5.78); MAPK9 (biochemical pActivity 4.65); MAPK10 (biochemical pActivity 5.66)
PD005449: MAPK8 (biochemical pActivity 5.91); MAPK9 (biochemical pActivity 5.51)
PD179691: MAPK8 (biochemical pActivity 5.96)
PMID25991433-Compound-F1: MAPK8 (biochemical pActivity 5.96); MAPK10 (biochemical pActivity 6.68); MAPK9 (biochemical pActivity 6.92)
PMID25991433-Compound-P2: MAPK8 (biochemical pActivity 5.98); MAPK9 (biochemical pActivity 4.92); MAPK10 (biochemical pActivity 5.7)
ZG-10: MAPK8 (biochemical pActivity 6.09); MAPK9 (biochemical pActivity 5.94); MAPK10 (inhibitor; covalent; biochemical pActivity 6.15; cellular pActivity 5.88)
N-(6-ethoxypyridin-2-yl)acetamide: MAPK8 (biochemical pActivity 6.12)
PD179772: MAPK8 (biochemical pActivity 6.16)
PD218017: MAPK8 (biochemical pActivity 6.22); MAPK10 (biochemical pActivity 5.41)
